# KCNIP3 (potassium voltage-gated channel interacting protein 3)

Organism: Homo sapiens
Source: ChEA3 tissue library, upper GI
Content: genes co-expressed with the factor in samples of this tissue

Co-expressed genes (300):
RP11-452K12.6 ST6GALNAC4P1 RP4-669P10.19 VPS35P1 ZDHHC20P3 RPL17P2 RP11-1152B5.1 RP11-365D23.2 RP11-471J7.1 RP11-681H10.1 RP11-485M7.1 CTD-2265D6.2 SERBP1P3 VN1R74P NUFIP1P1 FCRLA AC005307.3 CTD-2339M3.1 CFHR3 ABCF2 RAC1P5 RP11-383F6.1 RPS26P4 LDHAP4 RPL7AP4
AC079807.1 RP1-228H13.2 MPIG6B RP11-256G5.1 RPL31P61 RP3-454G6.2 SELENOV TRIM60P14 MTATP6P27 RPSAP74 FAM86LP KRR1P1 NEK9 RP5-1052I5.2 RP11-654E17.2 APOOP5 BRINP2 IL1RAPL2 FTH1P1 CTD-2235C13.1 WASF4P RP11-481K9.4 P4HA3 RP4-675G8.3 HOXA9
CTB-1048E9.7 AC068724.1 RPL23AP97 FIBIN GS1-309P15.4 NDUFA3P3 CBX1P2 RPS26P28 CHEK1 FMO4 MYOZ2 FHL5 RP11-102M11.1 AC069154.4 AP002381.2 ITPRID1 MTFR2 ZFP69B RFXAP RHEBP2 MPPED1 TBC1D10A WTAPP1 RPL29P14 ATP5MC2P1
RPL10AP5 POGLUT2P1 BCRP3 RPL31P28 NKD2 ZNF416 RPS24P16 TMED1 CDK17 RPL31P1 KCNA1 PMS2P2 EPM2A ATAD1 CCDC51 STK25 DAOA RPL22P18 SHOX2 KREMEN2 VAX1 RPS26P11 RPL21P33 RPL10L PRIM1
ASIC3 VEGFD PRAMEF19 ERMN ARRDC5 GUCA1A SLC25A18 DIAPH3 TIPARP DHFR ZNF860 KNTC1 TBL3 RNASEL RPL35P9 HACL1 PKD2L2 ZNF887P CNST RP11-235D19.2 ENTR1 RP11-254A17.1 RIPPLY3 TVP23BP1 RPS26P54
APOBEC2 MED31 RP11-389O22.5 RP11-778D9.4 RP11-762I7.5 CFAP20DC ASF1B PPIAL4D RP11-406H23.5 NT5C3A H2BC9 CDC6 NEMP1 MEX3C DDN RAD54L C20orf144 RP1-22N22.1 AL049829.1 TRMT10C MBD3 GSTO1 IKBKB ZNF787 EML1
USP37 PUM1 NID2 APOF E2F3 CCDC28A-AS1 TMEM243 LSM4 PCDHB14 RP11-219I21.1 MACROD1 NR2E1 STK40 CACNG4 RP11-190C22.1 RP11-51L5.5 CROCCP3 EZH2 RP11-170M17.2 TRIM21 UBP1 ZNF420 TSPAN12 GKAP1 ZNF592
RP11-77H9.1 MINPP1 RPL23AP83 RP11-54O7.10 E2F2 S1PR1 AHRR DKK3 DNAJC9 DNAJC14 RP11-67P15.1 MAP7D1 DDX59 DDX12P TYMS CLCC1 EBLN2 GINM1 C8orf48 COL4A6 SYCE1L POLD1 FIZ1 RP11-476B13.2 C5orf34
EDA RPL5P11 GSDME PSMG3 IP6K1 RBM14-RBM4 POMC RPL21P3 NME9 RP11-98J23.2 SLC35F1 AL161905.1 DOK3 SRRT NBEAP1 C4orf51 SV2A XPNPEP2 NXN TPT1P9 ZNF593 ZNRF2 ECE1 AC013470.8 TWF2
RP11-270M14.1 RPL10AP3 H4C3 PTPDC1 DCBLD2 CENPB RPL3P9 PCLAF RFC2 DNAH17 MDFI RIMKLBP2 RGS7BP SETBP1 RPS27P23 TMEM220 FTH1P23 INPP5A AC006960.5 METTL15P1 SRF SMARCAD1 PTPN5 P2RY6 PGM5
PAXBP1 GLYATL2 SGPP1 ABHD10 FAHD2CP NUBP1 HSP90AA5P CCR6 HMGB1P1 AC243756.1 GPSM1 ZFP37 CRTC2 CCNJL KIFC1 EFEMP2 MEX3B USP1 RP11-744K17.8 LVRN LAMP2 ZNF654 KIRREL1 RP11-274B21.1 TRPM3
SART1 SNTA1 KLF11 DCP2 NSMAF RNF216 HSPA1A RCBTB1 GSDMD HSF2 ACSL3 SPAG11B RP11-54D18.2 RPL35AP26 ANKRD36BP1 AP000721.4 ADAP1 GLRX2 RPL21P119 H2AZ2 USP3 ANKRD45 AC004980.7 ABT1 POMGNT2
